Organism: Homo sapiens
Source: Harmonizome dataset TargetScan Predicted Conserved microRNA Targets
Set type: microRNA
Association: target gene-microRNA associations predicted using conserved miRNA seed sequences
Measurement: association by computational motif search

Genes (408):
PAIP2, C5orf34, ITPR2, RANBP1, SENP6, EPO, CASZ1, MBTD1, SLC4A7, CDR2, ELK4, DIO2, STXBP4, B4GALT4, DPP10, HS6ST3, JAZF1, NR0B2, HNRNPK, BCL2L15, GRK5, CNPPD1, PPP2R5D, CZIB, NRP1,
PTPN14, SPON1, VPS37A, LAMP2, PURA, RUNX1T1, ROBO2, TWF1, CFTR, BCL2L10, G0S2, FOXJ3, PPM1A, CFAP44, NCBP1, ANKRD44, PTDSS1, SEC63, PSMB4, GLIPR1, DPYSL2, SGMS2, ENTPD1, RASSF6, CA5A,
RWDD2B, CCDC59, DCLRE1C, TCF7L1, INSM1, HNRNPUL2, ZFHX4, CNOT2, SACS, TRIP11, REV1, ZC3H6, ETS1, TMEM60, PPP2CA, CREBBP, REPIN1, MAPK9, RAP2C, ZBTB20, MED21, TLK1, SNCA, RUBCN, CLHC1,
TMED10, SREK1IP1, CDV3, ZNF2, MSRB3, NODAL, CHP1, GTF2E1, ZEB1, TNPO3, NUBPL, SLCO4C1, EPHA4, BMP3, CNST, GALNT2, RAB1A, MAP2K4, PRDM16, TCAF1, SBSPON, FZD3, SLC2A13, N4BP1, SCN3B,
COL6A6, SYT4, EID1, IKZF2, YTHDC1, VPS37B, MYCN, TNKS2, GON7, CDS2, MTPAP, ATMIN, DDIT4, ZNF770, RAB11FIP4, SPOPL, CDH11, UCP3, GALNT1, SLC41A1, PCDH18, ANKRD52, KLHL28, ARHGEF2, CLTC,
COPS2, TMPRSS4, ATP1B4, ABL2, UBE2R2, NUP160, RAP1A, ALAD, CDK19, NCBP3, ABHD10, NMT1, ZNF22, PPFIA3, FNDC8, MRPL17, NUP50, MIA2, DENND5B, ZNF512, IMPA2, ZZZ3, TET3, RCHY1, USP37,
ACSL6, HOXB6, RAB2A, CELF4, TNNI1, EEF1A1, ECPAS, RIC8B, WDR26, NKTR, TOX2, MTHFD1L, UST, UBE2Q1, RAP1B, COPZ2, SPPL3, PTPRD, STAG2, CAMK2G, SH3GLB1, MRGBP, ZFYVE1, PTCH1, VMA12,
MALT1, CCDC85C, RABIF, PARP8, PRKAA2, ZNFX1, ARID4A, PPARGC1B, SLC26A9, MYOD1, FBXO32, IPO7, NDST3, SACM1L, TSHZ2, SMARCD1, CDC14B, HNRNPU, FAABTP, DNAJC21, YTHDF3, BAGE3, BAGE2, FREM2, LONRF2,
SYNCRIP, TMEM164, JUN, ABR, IGSF3, MYT1L, MTMR1, VAT1L, KRABD2, CPSF6, ARHGAP20, CCDC125, SOX4, PRKD1, PGRMC2, WNK1, ARID1A, MFHAS1, APCDD1, AICDA, SIRT5, ATAD2B, MSMO1, DLST, LELP1,
MEGF10, ATP10B, DENR, FOXO1, SLC30A4, GYG1, BAGE5, RAB27A, ARF1, PAG1, BAGE4, FUNDC2, HARS2, RRAGD, GPRC5B, ZXDC, EBF1, AREL1, DCUN1D1, ASAP2, SDC1, VGLL4, SCN5A, POLN, BCAP29,
ERC1, LRRN3, ABCC1, SRSF1, MORN4, ZBTB45, SUV39H2, GDAP1, TRA2B, FBXL20, GXYLT1, EIF1AD, SKI, MON2, CHMP1B, RGS3, GPRASP1, KDM6B, AGFG2, SLC14A1, MTMR14, STXBP5L, EGR3, SENP5, DNAJA2,
SNX13, HNF1B, ESRP2, ARL10, KCNH1, ADAMTS5, DLGAP3, STX6, CHURC1-FNTB, FNTB, PPARA, MAN2A2, TCF7, BRWD3, TRIM9, COG5, KLF8, SPRY3, ERBB4, ZFAND5, ADGRG1, IPO9, PHF20L1, LMTK3, PSMA5,
ARL4C, PAN2, KHDC4, IGF1R, AP3M2, STK24, BMP1, ZIC3, ZNF641, UQCC1, NAV2, PRR3, YAF2, SOX11, CUX1, EML4, FGF5, MYO5A, EPS15, PIP5K1C, SPTBN1, EFNA1, TOMM40L, COPZ1, SLC35B4,
KCNA1, QSER1, TEX19, ZIC1, ARID3B, HOOK1, RIC3, TUSC1, RORA, EFCAB14, PDYN, MELTF, NINJ1, HAPSTR1, TAOK1, BPNT2, UBE2QL1, MEF2D, VANGL2, SYAP1, GRM5, ZNF286A, ZNF286B, ANKH, GATAD2B,
SLC38A1, AGO1, TRIM7, RETREG2, GABRB3, ZNF652, NUDT4, NPAS3, SYT1, KPNA6, MED1, ENTPD7, LRATD1, MCF2L, CCDC6, BAZ2A, ZER1, ATG13, PARD6G, NEGR1, KIAA1549L, TSPYL5, WDR72, IKZF1, EXPH5,
BBS1, PHF21A, MAF, GPR26, NXPH3, SPRED1, LARP4B, DCUN1D5, RBM8A, STRN, CASKIN1, HEG1, ZDHHC3, GRSF1, BCAT1, TSPAN18, ATP7A, CASK, RASSF8, ILDR2, ZCCHC14, SESTD1, ST8SIA1, PDE10A, ATXN7L3,
ZNF704, FRMD4A, SOCS6, KCMF1, MTF1, CLSPN, NXF1, SAMD12

Gene set: hsa-miR-4277
Link: http://www.targetscan.org/cgi-bin/targetscan/vert_70/targetscan.cgi?mirg=hsa-miR-4277
